Gene set: SERINC3
Species: Homo sapiens
Database: Harmonizome dataset Pathway Commons Protein-Protein Interactions
Description: serine incorporator 3.  (NCBI Entrez Gene Database, 10955)
Link: http://www.ncbi.nlm.nih.gov/gene/10955
Set type: interacting protein
Association: protein-protein associations from low-throughput or high-throughput protein-protein interaction data
Measurement: association by data aggregation

Genes (12):
BMP10, ELAVL1, HACD3, KDELR1, KDELR2, PHB2, RPS15, SLC16A1, SURF4, VDAC2, VDAC3, XPO5
